Organism: Caenorhabditis elegans
Source: WormEnrichr library GO Biological Process 2018
Set type: genes annotated to a Gene Ontology biological process

Genes (58):
abl-1, Y38H6C.20, Y105C5A.24, W01B6.5, tlk-1, kin-32, mbk-2, kin-26, kin-14, frk-1, T25B9.5, cmk-1, F59A3.8, nipi-4, ZK622.1, rol-3, kin-6, F26E4.5, air-2, R05H5.4, R11E3.1, src-1, F22B3.8, Y43C5B.2, kin-24,
trk-1, Y116A8C.24, F23C8.7, C35E7.10, ark-1, C18H7.4, svh-2, C55C3.4, spe-8, src-2, Y52D5A.2, mak-1, prk-1, T21G5.1, mak-2, unc-51, daf-2, lrk-1, kin-21, Y69E1A.3, kin-29, ZC581.7, Y47G6A.5, F57B9.8, T06C10.3,
mom-4, kin-5, K09B11.5, prk-2, mnk-1, csk-1, C25A8.5, T25B9.4

Gene list: protein autophosphorylation (GO:0046777)
